# CAAP1

Organism: Homo sapiens
Source: miEAA, NPInter mature

microRNAs (3):
hsa-miR-132-3p hsa-miR-582-3p hsa-miR-212-5p
